ryanodine-sensitive calcium-release channel activity (GO:0005219)
Mus musculus, miEAA, GO Annotations indirect mature

microRNAs (7):
mmu-miR-17-5p mmu-miR-185-5p mmu-miR-1943-5p mmu-miR-3473a mmu-miR-425-5p mmu-miR-882 mmu-miR-883b-5p
